# Dopamine hydrochloride

Organism: Homo sapiens
Source: DSigDB
Evidence: approved drug, PubChem bioassay activity

Targets (13):
- ADRB1 (adrenoceptor beta 1)
- CBX1 (chromobox 1): Potency 14.1254 uM
- DLD (dihydrolipoamide dehydrogenase)
- DRD1 (dopamine receptor D1): EC50 0.037 uM
- DRD2 (dopamine receptor D2): EC50 0.000631 uM; Ki 0.002 uM; Ki 0.022 uM; Ki 0.056 uM
- DRD3 (dopamine receptor D3): Ki 0.0248 uM; Potency 0.8913 uM
- DRD4 (dopamine receptor D4): Ki 0.0338 uM
- DRD5 (dopamine receptor D5): Ki 1.16 uM
- GAA (alpha glucosidase): Potency 1.98 uM
- GFER (growth factor, augmenter of liver regeneration): AC50_uM 1.422 uM
- MPI (mannose phosphate isomerase)
- NFE2L2 (NFE2 like bZIP transcription factor 2): Potency 0.109 uM; Ratio Potency (uM) 0.142642 uM
- TDP1 (tyrosyl-DNA phosphodiesterase 1): Potency 4.1095 uM; Potency 4.6109 uM; Potency 5.1735 uM; Potency 11.5821 uM
